Set: PMC5323210-oncotarget-07-66003-s003.xlsx-Up 5FUVSCtrl 48hr-Gene ID
Species: Homo sapiens
Database: Enrichr library Rummagene signatures
Study: PMC5323210
Set type: gene sets mined from supplementary tables of open-access papers
Resource: https://rummagene.com/

Labelled up (217):
ABCC3, IQCN, CD44, TRIB1, ZC3H12D, PHLDA1, CPT1B, IRF9, CD59, PIK3IP1, TCEA3, LRATD1, CDKN2B, CCDC90B, S100A9, CYP1A1, H2AC19, NECTIN4, TGIF1, CRACR2B, GPRC5A, CDC42BPG, MVP, SEC61A2, CAPN2,
CGA, ACBD4, SERINC2, PAQR6, TSC22D3, TM7SF3, KRT80, ZMAT3, TNFRSF10D, CYFIP2, KRT81, BCL2L1, GABARAPL3, TIMP3, CYGB, CDKN2A, CAPN13, RPS27L, NDUFAF8, PARM1, SPNS2, GLS2, TSPAN31, YPEL3, SEMA3B,
ATP8B2, AKR1C2, KIAA0513, STX1A, ANXA4, TNFRSF10C, FHL2, CMBL, SAT1, DDB2, BTG2, RHOU, ISCU, TRAPPC14, ATF3, NRP1, CLU, AREG, TFF1, PISD, AEN, CLCF1, CALCOCO1, RFX5, GRHL3,
DUSP3, LIF, TP53INP1, DAPK1, CTSV, CEL, ANKRD13D, FADS3, TMC4, STOM, FOSL1, CDKN1A, TNFRSF10A, GDF15, RAB30, LURAP1L, TERF2IP, DKK1, SQSTM1, RASD1, N4BP3, ZNF219, LOXL2, ATP1B1, THBD,
TMC6, FLVCR2, GADD45A, BATF, MAFK, AKR1C3, MAMDC4, IGFBP3, ENTPD1, RNASET2, DYRK1B, HSH2D, MDM2, KANK3, RRM2B, RFTN1, PLK3, SERPINA3, ATP6V1G1, LGALS3, TMOD2, UPK3BL1, XPC, RAB24, RHOV,
CAPN8, S100A10, CTSL, KRT7, BTG1, H2AC18, PMEPA1, IER5, PGPEP1, LIMA1, CITED2, MREG, DDIT3, GPR87, FDXR, SLC12A4, DDIT4, BMERB1, DUSP10, PRICKLE2, JUNB, EDN1, SYTL1, PLAU, PIDD1,
AKR1C4, PMP22, GM2A, BBC3, SIK1, ALS2CL, ARRDC4, ORAI3, TSPYL2, MAP3K12, PHLDA3, FBXO44, RHBDF1, SLC52A2, GSN, PNRC1, ETS2, PBXIP1, PIK3R3, ANXA2P2, ST3GAL1, SMAD3, VAMP8, SESN2, BHLHE40,
DUSP4, RHPN1, FSTL4, GABARAPL2, ABCC2, RND1, DGKA, EPAS1, BAG1, TXNIP, RTL5, BAX, ANXA2, AKR1C1, PTPRU, HES2, SLC52A1, ACTA2, ELF3, MB, AQP3, TNFRSF10B, TP53INP2, GABARAPL1, ID3,
LMCD1, MROH6, LIMK2, ACER2, PINK1, GADD45G, SOX9, RNF224, OCIAD2, GLUL, LXN, CDK10, SPATA18, EPS8L2, CPE, FAM227B, CLCA2
